Life stage: 134 min post first-cleavage Ce
Species: Caenorhabditis elegans
Database: WormBase development annotations
Description: The time period encompassing the 134th minute post first cleavage at 20 Centigrade with respect to Sulston's lineage tree.
Identifier: WBls:0000245
Parent terms: is a occurrent; is a C. elegans life stage occurring during gastrulation; part of gastrulating embryo Ce

Genes expressed at this stage: WBPaper00040986 (56):
aptf-4, attf-2, B0310.2, cdc-5L, ceh-32, ceh-36, ceh-43, cnd-1, cwn-1, die-1, dve-1, egl-27, elt-7, end-3, eor-1, F16B12.6, F38C2.7, fkh-4, glp-1, his-72, hlh-1, hlh-26, hmg-1.2, hmg-11, hnd-1,
hsp-3, lin-13, lin-39, lir-2, lsy-27, med-2, mep-1, mir-57, mml-1, nhr-2, nhr-25, nhr-57, pal-1, pes-1, pha-4, ref-1, sdc-2, sdz-28, sea-1, skr-8, sma-9, swsn-7, tbx-11, tbx-35, tbx-37,
tbx-38, tbx-8, tlp-1, tps-2, unc-130, ZK185.1
